GO term: RNA polymerase II C-terminal domain phosphoserine binding
Species: Aspergillus nidulans FGSC A4
Database: Gene Ontology annotations
Description: Binding to phosphorylated serine residues in the C-terminal domain of RNA polymerase II.
Identifier: GO:1990269
Synonyms: RNA Pol II C-terminal domain phosphoserine binding; RNAP II C-terminal domain phosphoserine binding
Parent terms: is a phosphoserine residue binding; is a RNA polymerase II C-terminal domain binding
Aspect: molecular function
Evidence codes: IBA biological aspect of ancestor

Genes annotated directly (2):
- ANIA_01369 (Paf1-complex subunit LEO1): enables, IBA
- ANIA_04570 (protein rtfA): enables, IBA
